MP_ABNORMAL_PARAVENTRICULAR_HYPOTHALAMIC_NUCLEUS_MORPHOLOGY
Mus musculus, MSigDB 2026.2.Mm, Mammalian Phenotype Ontology

any structural anomaly of a group of magnocellular neurons located in the periventricular zone of the anterior half of the hypothalamus

Exact source: MP:0008845

Members (7):
- Tph2 (tryptophan hydroxylase 2)
- Arnt2 (aryl hydrocarbon receptor nuclear translocator 2)
- Otp (orthopedia homeobox)
- Tet1 (tet methylcytosine dioxygenase 1)
- Grn (granulin)
- Hap1 (huntingtin-associated protein 1)
- Sim1 (single-minded family bHLH transcription factor 1)
